Organism: Rattus norvegicus
Source: Gene Ontology annotations
Aspect: cellular component
Evidence codes: IBA biological aspect of ancestor; IDA direct assay; IEA electronic annotation; ISO sequence orthology; TAS traceable author statement

Genes annotated directly (10):
- Itga5: part of, IDA PMID:12821041; IEA
- Itga6: part of, IEA; ISO
- Itga7: part of, IDA PMID:1315319; IEA; IBA
- Itgad: part of, IEA; IBA
- Itgae: part of, IEA; IBA
- Itgav: part of, IEA; ISO
- Itgb1: part of, IDA PMID:17157995; IBA
- Itgb3: part of, IDA PMID:17157995; IBA; IEA; ISO
- Itgb4: part of, TAS PMID:8026337; IEA; IBA; ISO
- Pmp22 (peripheral myelin protein 22): part of, ISO

Genes annotated directly: part of, IEA (12):
- Itgax
- Itga10
- Itga11
- Itga2b
- Itga8
- Itga1
- Itgam
- Itga2
- Itga4
- Itgal
- Itga3
- Itga9

Genes annotated directly: part of, IBA (4):
Itgb2, Itgb7, Itgb8, Itgbl1

Further genes annotated to more specific terms (6):
- Plp1 (proteolipid protein 1)
- Lyn (LYN proto-oncogene, Src family tyrosine kinase)
- Tspan32 (tetraspanin 32)
- Emilin1 (elastin microfibril interfacer 1)
- Itgb5
- Itgb6

GO term: integrin complex
A protein complex that is composed of one alpha subunit and one beta subunit, both of which are members of the integrin superfamily of cell adhesion receptors; the complex spans the plasma membrane and binds to extracellular matrix ligands, cell-surface ligands, and soluble ligands.
Identifier: GO:0008305
Parent terms: is a protein complex involved in cell adhesion; is a plasma membrane signaling receptor complex
Child terms with annotated genes: integrin alpha1-beta1 complex (2); integrin alpha2-beta1 complex (3); integrin alpha3-beta1 complex (2); integrin alpha4-beta1 complex (3); integrin alpha4-beta7 complex (2); integrin alpha5-beta1 complex (2); integrin alpha6-beta1 complex (2); integrin alpha6-beta4 complex (1); integrin alpha7-beta1 complex (2); integrin alpha9-beta1 complex (2); integrin alpha10-beta1 complex (2); integrin alpha11-beta1 complex (2); integrin alphav-beta1 complex (2); integrin alphav-beta3 complex (3); integrin alphav-beta5 complex (2); integrin alphav-beta6 complex (2); integrin alphav-beta8 complex (2); integrin alphaL-beta2 complex (2); integrin alphaM-beta2 complex (2); integrin alphaX-beta2 complex (2); integrin alphaD-beta2 complex (2); integrin alphaE-beta7 complex (2); integrin alphaIIb-beta3 complex (3)
